BIOCARTA_TRKA_PATHWAY
Mus musculus, MSigDB 2026.2.Mm, BioCarta pathways

Trka Receptor Signaling Pathway. Nerve growth factor (NGF) is a neurotrophic factor that stimulates neuronal survival and growth through TrkA, a member of the trk family of tyrosine kinase receptors that also includes TrkB and TrkC. Some NGF responses are also mediated or modified by p75LNTR, a low affinity neurotrophin receptor. Binding of NGF to TrkA stimulates neuronal survival, and also proliferation. Pathways coupled to these responses are linked to TrkA through association of signaling factors with specific amino acids in the TrkA cytoplasmic domain. Cell survival through inhibition of apoptosis is signaled through activation of PI3-kinase and AKT. Ras-mediated signaling and phospholipase C both activate the MAP kinase pathway to stimulate proliferation.

Members (14):
- Akt1 (Akt serine/threonine kinase 1)
- Grb2 (growth factor receptor bound protein 2)
- Hras (Hras proto-oncogene, GTPase)
- Klk1b3 (kallikrein 1-related peptidase b3)
- Klk1b4 (kallikrein 1-related pepidase b4)
- Ngf (nerve growth factor)
- Ntrk1 (neurotrophic tyrosine kinase, receptor, type 1)
- Pik3ca (phosphatidylinositol-4,5-bisphosphate 3-kinase catalytic subunit alpha)
- Pik3r1 (phosphoinositide-3-kinase regulatory subunit 1)
- Plcg1 (phospholipase C, gamma 1)
- Prkca (protein kinase C, alpha)
- Prkcb (protein kinase C, beta)
- Shc1 (src homology 2 domain-containing transforming protein C1)
- Sos1 (SOS Ras/Rac guanine nucleotide exchange factor 1)
